Organism: Mus musculus
Source: Enrichr library MGI Mammalian Phenotype Level 4 2024
Set type: genes associated with a phenotype
Resource: http://www.informatics.jax.org/

Genes (22):
Dnah11 Srsf10 Smarca4 Zfpm2 Pcsk5 Dync2h1 Megf8 Lefty1 Gata4 Rxra Gdf1 Cc2d2a Pds5b Ift172 Dnah5 Lefty2 Tgfb2 Mks1 Ccn1 Plxnd1 Arl6 Gpc3

Gene list: Complete Atrioventricular Septal Defect MP:0010413
